# GO0008440 inositol 1 4 5 trisphosphate 3 kinase activity

Organism: Homo sapiens
Source: miEAA, miRWalk GO mature

microRNAs (18):
hsa-miR-193b-3p hsa-let-7c-5p hsa-miR-23a-3p hsa-miR-335-5p hsa-miR-125a-3p hsa-miR-186-5p hsa-miR-125b-5p hsa-miR-125a-5p hsa-miR-877-3p hsa-miR-183-5p hsa-miR-18a-3p hsa-miR-744-5p hsa-miR-1-3p hsa-miR-98-5p hsa-miR-93-5p hsa-let-7b-5p hsa-miR-339-5p hsa-miR-330-5p
